petrosaspongiolide m
Homo sapiens, Harmonizome dataset CTD Gene-Chemical Interactions

Link: http://ctdbase.org/detail.go?type=chem&acc=C118309
Set type: chemical
Association: gene-chemical associations by manual literature curation
Measurement: association by literature curation

Genes (7):
- PLA2G2A (phospholipase A2 group IIA)
- TNF (tumor necrosis factor)
- NFKBIA (NFKB inhibitor alpha)
- RELA (RELA proto-oncogene, NF-kB subunit)
- NOS2 (nitric oxide synthase 2)
- PTGS2 (prostaglandin-endoperoxide synthase 2)
- IL1B (interleukin 1 beta)
